autosomal dominant Emery-Dreifuss muscular dystrophy
Homo sapiens, GenCC gene-disease validity submissions

Identifier: MONDO:0020336

Genes (4):
- SYNE1 (spectrin repeat containing nuclear envelope protein 1): supportive (autosomal dominant, Orphanet)
- LMNA (lamin A/C): supportive (autosomal dominant, Orphanet)
- SYNE2 (spectrin repeat containing nuclear envelope protein 2): supportive (autosomal dominant, Orphanet)
- TMEM43 (transmembrane protein 43): supportive (autosomal dominant, Orphanet) PMID:21391237
